GO term: hypoxia-inducible factor-1alpha signaling pathway
Species: Rattus norvegicus
Database: Gene Ontology annotations
Description: The series of molecular signals mediated by hypoxia-inducible factor (HIF1) in response to lowered oxygen levels (hypoxia). Under hypoxic conditions, the oxygen-sensitive alpha-subunit of hypoxia-inducible factor (HIF)-1 dimerizes with a HIF1-beta subunit (also called ARNT or aryl-hydrocarbon-receptor nuclear translocator), translocates to the nucleus and activates transcription of genes whose products participate in responding to hypoxia.
Identifier: GO:0097411
Synonyms: HIF1alpha pathway; hypoxia-inducible factor signaling; hypoxia-inducible factor-1alpha signalling pathway
Parent terms: is a intracellular signal transduction; part of cellular response to hypoxia
Aspect: biological process
Evidence codes: IMP mutant phenotype; ISO sequence orthology; ISS sequence or structural similarity

Genes annotated directly (5):
- Cybb (cytochrome b-245 beta chain): involved in, IMP PMID:21302291
- Hif1a (hypoxia inducible factor 1 subunit alpha): acts upstream of or within, ISO
- Mir210 (microRNA 210): involved in, ISO
- Pdk1 (pyruvate dehydrogenase kinase 1): involved in, ISS; ISO
- Pdk3 (pyruvate dehydrogenase kinase 3): involved in, ISO
